# cellular response to nutrient

Organism: Gallus gallus
Source: Gene Ontology annotations
Aspect: biological process
Evidence codes: IEA electronic annotation

Any process that results in a change in state or activity of a cell (in terms of movement, secretion, enzyme production, gene expression, etc.) as a result of a nutrient stimulus.

Genes annotated directly (3):
- MTOR (mechanistic target of rapamycin): involved in, IEA
- PLD1 (phospholipase D1): involved in, IEA
- RPS6KB1 (ribosomal protein S6 kinase B1): involved in, IEA

Further genes annotated to more specific terms (13):
- FOLR3 (folate receptor gamma)
- MLXIPL (MLX interacting protein like)
- FOLR1 (folate receptor 1)
- FES (FES proto-oncogene, tyrosine kinase)
- PIM1 (Pim-1 proto-oncogene, serine/threonine kinase)
- NCOA3 (nuclear receptor coactivator 3)
- GAS6 (growth arrest specific 6)
- SFRP1 (secreted frizzled related protein 1)
- BMT2 (base methyltransferase of 25S rRNA 2 homolog)
- OGT (O-linked N-acetylglucosamine (GlcNAc) transferase)
- POSTN (periostin)
- KAT2B (lysine acetyltransferase 2B)
- VDR (vitamin D (1,25- dihydroxyvitamin D3) receptor)

Identifier: GO:0031670
Parent terms: is a response to nutrient; is a cellular response to nutrient levels; is a cellular response to chemical stimulus
Child terms with annotated genes: carbon catabolite regulation of transcription (3); cellular response to methionine (2); cellular response to vitamin (9)
